# PMC8052288-mmc5.xlsx-LUAD TCGA PanCancer Atlas-Table S4 Coexpression Of PAF And PAF-DREAM Target Genes KCNIP3

Organism: Homo sapiens
Source: Enrichr library Rummagene transcription factors
Set type: gene sets mined from supplementary tables of open-access papers
Resource: https://rummagene.com/

Genes (43):
- AURKA (aurora kinase A)
- AURKB (aurora kinase B)
- BIRC5 (baculoviral IAP repeat containing 5)
- BUB1 (BUB1 mitotic checkpoint serine/threonine kinase)
- CCNB1 (cyclin B1)
- CDC20 (cell division cycle 20)
- CDCA2 (cell division cycle associated 2)
- CDCA3 (cell division cycle associated 3)
- CENPE (centromere protein E)
- CENPF (centromere protein F)
- CKAP2L (cytoskeleton associated protein 2L)
- DEPDC1 (DEP domain containing 1)
- DIAPH3 (diaphanous related formin 3)
- DLGAP5 (DLG associated protein 5)
- ECT2 (epithelial cell transforming 2)
- ESPL1 (extra spindle pole bodies like 1, separase)
- FOXM1 (forkhead box M1)
- GTSE1 (G2 and S-phase expressed 1)
- HMMR (hyaluronan mediated motility receptor)
- IQGAP3 (IQ motif containing GTPase activating protein 3)
- KIF11 (kinesin family member 11)
- KIF14 (kinesin family member 14)
- KIF15 (kinesin family member 15)
- KIF18B (kinesin family member 18B)
- KIF20A (kinesin family member 20A)
- KIF2C (kinesin family member 2C)
- KIF4A (kinesin family member 4A)
- KIF4B (kinesin family member 4B)
- MELK (maternal embryonic leucine zipper kinase)
- MKI67 (marker of proliferation Ki-67)
- NCAPD2 (non-SMC condensin I complex subunit D2)
- NEK2 (NIMA related kinase 2)
- NUF2 (NUF2 component of NDC80 kinetochore complex)
- PBK (PDZ binding kinase)
- PLK1 (polo like kinase 1)
- PRC1 (protein regulator of cytokinesis 1)
- RACGAP1 (Rac GTPase activating protein 1)
- SACK1D (scaffolding CK1 anchoring protein D)
- SPAG5 (sperm associated antigen 5)
- TACC3 (transforming acidic coiled-coil containing protein 3)
- TOP2A (DNA topoisomerase II alpha)
- TPX2 (TPX2 microtubule nucleation factor)
- UBE2C (ubiquitin conjugating enzyme E2 C)

Study: PMC8052288
